microRNA set: negative regulation of protein phosphorylation (GO:0001933)
Species: Homo sapiens
Database: miEAA, GO Annotations mature

microRNAs (2):
hsa-miR-137-3p, hsa-miR-483-5p
